# GO0030140 trans golgi network transport vesicle

Organism: Mus musculus
Source: miEAA, miRWalk GO mature

microRNAs (8):
- mmu-miR-223-3p
- mmu-miR-34b-5p
- mmu-miR-124-3p
- mmu-miR-19b-3p
- mmu-miR-181a-5p
- mmu-miR-149-5p
- mmu-miR-9-5p
- mmu-miR-15a-5p
